Organism: Homo sapiens
Source: Harmonizome dataset DISEASES Text-mining Gene-Disease Association Evidence Scores
Set type: disease
Association: gene-disease associations from automated text-mining of biomedical literature
Measurement: association by text-mining

Genes (31):
UBE4A, ZNF217, USP2, PNPT1, USP14, AHRR, AMY1B, AMY1A, AMY1C, LGALS7B, HTRA3, SP3, LONP1, MYEF2, CACNA1B, HTRA2, JUP, CYP19A1, TNFRSF10B, MAPK1, TAGLN, COL4A5, LGALS7, HTRA1, BIRC5,
NANOG, MGP, FTH1, FTL, ESR2, THY1

Gene set: ovarian serous cystadenocarcinoma
An ovary serous adenocarcinoma that has_material_basis_in glandular epithelium, in which cystic accumulations of retained secretions are formed. (Human Disease Ontology, DOID_5746)
